Impaired nasal mucociliary clearance
Homo sapiens, DisGeNET, all sources

UMLS: C4703436
Class: Finding

Score 0.1 to 0.3 (41):
- DNAH5 (dynein axonemal heavy chain 5)
- DRC4 (dynein regulatory complex subunit 4)
- RPGR (retinitis pigmentosa GTPase regulator)
- SPAG1 (sperm associated antigen 1)
- OFD1 (OFD1 centriole and centriolar satellite protein)
- DNAH11 (dynein axonemal heavy chain 11)
- CCNO (cyclin O)
- DNAAF11 (dynein axonemal assembly factor 11)
- DNAH1 (dynein axonemal heavy chain 1)
- DNAI1 (dynein axonemal intermediate chain 1)
- STK36 (serine/threonine kinase 36)
- NME8 (NME/NM23 family member 8)
- ZMYND10 (zinc finger MYND-type containing 10)
- HYDIN (HYDIN axonemal central pair apparatus protein)
- DNAAF5 (dynein axonemal assembly factor 5)
- CCDC40 (coiled-coil domain 40 molecular ruler complex subunit)
- ODAD2 (outer dynein arm docking complex subunit 2)
- DNAAF2 (dynein axonemal assembly factor 2)
- CFAP298 (cilia and flagella associated protein 298)
- DNAI2 (dynein axonemal intermediate chain 2)
- ODAD4 (outer dynein arm docking complex subunit 4)
- DNAL1 (dynein axonemal light chain 1)
- RSPH3 (radial spoke head 3)
- CFAP300 (cilia and flagella associated protein 300)
- DRC2 (dynein regulatory complex subunit 2)
- RSPH1 (radial spoke head component 1)
- DRC1 (dynein regulatory complex subunit 1)
- ODAD1 (outer dynein arm docking complex subunit 1)
- LRRC56 (leucine rich repeat containing 56)
- ODAD3 (outer dynein arm docking complex subunit 3)
- DNAAF1 (dynein axonemal assembly factor 1)
- DNAAF6 (dynein axonemal assembly factor 6)
- DNAAF4 (dynein axonemal assembly factor 4)
- RSPH9 (radial spoke head component 9)
- GAS2L2 (growth arrest specific 2 like 2)
- CCDC39 (coiled-coil domain 39 molecular ruler complex subunit)
- MCIDAS (multiciliate differentiation and DNA synthesis associated cell cycle protein)
- RSPH4A (radial spoke head component 4A)
- DNAAF3 (dynein axonemal assembly factor 3)
- DNAJB13 (DnaJ heat shock protein family (Hsp40) member B13)
- DNAAF19 (dynein axonemal assembly factor 19)
